Organism: Xenopus tropicalis
Source: Gene Ontology annotations
Aspect: biological process
Evidence codes: ISS sequence or structural similarity

Genes annotated directly (1):
- dnaaf11 (dynein axonemal assembly factor 11): acts upstream of or within, ISS

GO term: protein localization to motile cilium
A process in which a protein is transported to, or maintained in, a location within a motile cilium.
Identifier: GO:0120229
Parent terms: is a protein localization to cilium
